Organism: Mus musculus
Source: miEAA, miRTarBase mature

microRNAs (4):
- mmu-miR-149-5p
- mmu-miR-15a-5p
- mmu-miR-181a-5p
- mmu-miR-425-5p

microRNA set: Trp53inp2
